Organism: Homo sapiens
Source: DSigDB
Evidence: text mining of abstracts

Genes named with it (1):
- CYREN (cell cycle regulator of NHEJ): PMID 25086547, 22752524, 21421723, 23740146, 20660388

Compound: LUTETIUM
